# Lbh

Organism: Mus musculus
Source: miEAA, miRTarBase mature

microRNAs (5):
mmu-miR-5110 mmu-miR-883b-3p mmu-miR-883a-3p mmu-miR-24-3p mmu-miR-3093-5p
